cellular response to erythropoietin
Sus scrofa, Gene Ontology annotations

Any process that results in a change in state or activity of a cell (in terms of movement, secretion, enzyme production, gene expression, etc.) as a result of an erythropoietin stimulus.

Identifier: GO:0036018
Parent terms: is a response to erythropoietin; is a cellular response to cytokine stimulus
Child terms with annotated genes: erythropoietin-mediated signaling pathway (5)
Aspect: biological process
Evidence codes: IEA electronic annotation

Genes annotated directly (1):
- RHEX (regulator of hemoglobinization and erythroid cell expansion): involved in, IEA

Further genes annotated to more specific terms (4):
KIT, EPO, JAK2, EPOR
